# Charcot-Marie-Tooth disease type 1F

Organism: Xenopus laevis
Source: Alliance of Genome Resources disease annotations
Evidence codes: IEA electronic annotation

A Charcot-Marie-Tooth disease type 1 that has material basis in mutation in the NEFL gene.

Associated genes (2):
- nefl.L (neurofilament light chain L homeolog): implicated via orthology, IEA based on NEFL (Hsa)
- nefl.S (neurofilament light chain S homeolog): implicated via orthology, IEA based on NEFL (Hsa)

Identifier: DOID:0110149
Synonyms: Charcot-Marie-Tooth disease, demyelinating, type 1F; Charcot-Marie-Tooth neuropathy, type 1F; CMT 1F; CMT1F
Parent terms: is a Charcot-Marie-Tooth disease type 1; is a autosomal dominant disease; is a autosomal recessive disease
